Transcription factor: ZNF493 (zinc finger protein 493)
Species: Homo sapiens
Database: ChEA3 tissue library, adipose
Content: genes co-expressed with the factor in samples of this tissue

Co-expressed genes (300):
MDM4, MPV17L, BAZ2B, CCDC30, CAPS2, ZNF471, AKR1B15, FGF13, ZSCAN30, GALR1, SHPRH, POTEC, CCDC122, B4GALNT2, CFLAR, SMAD2, SLFN12L, EYS, ZNF429, EFHC1, AKAP9, ERVW-1, ZNF814, ANKRD36B, CFAP69,
INO80C, NOPCHAP1, RP11-124L9.2, LRIG2, ACSM2A, ZNF670-ZNF695, AGO3, CCDC66, KCNV1, ZNF675, ZNF280D, ZNF264, UTRN, TPH2, MTRFR, KMT2C, FBXO15, GADL1, ODF2L, USF3, MYLK3, MYORG, INTU, AC008072.1, TEX9,
TTC34, ZNF208, RBM28, ZNF91, ZNF431, ADAM32, C4BPB, MAPKAPK5, REL, ZNF480, VPS13B, XRCC2, WHAMMP3, ZNF347, ZNF141, RDH16, PCM1, UBN2, CYB5R4, SPEF2, GLB1L3, CTD-2554C21.2, TCAF2, DDHD1, RP11-386I23.1,
EPPIN, KCNC4, ABCC9, GOLGB1, RP11-536C10.3, KIAA2012, CCDC144BP, KMT2A, BPTF, FBXL20, IGFL4, RABGAP1L, ATP10B, CCDC125, KYNU, PRDM7, SPINK9, ZNF708, STK33, CENPC, SMG1, POTEI, RPAP2, ALMS1, LPP,
NFIA, HTN1, CTCFL, SPDYE16, ATF7IP, ZNF667, BDP1, ZBTB37, WDPCP, BRD10, RUNX1T1, PHF3, ACSM2B, NRDE2, ANKRD20A19P, ZNF292, INO80D, LYST, MYCBP2, FCRL5, ELK4, DMD, PDE6A, CYB5R5, BLTP1,
RP11-9J18.1, NPIPB4, UNC80, SYNE2, ASH1L, SERPINA10, RP11-646I6.3, ALG11, DIP2C-AS1, MBD5, ZNF611, RP11-484L7.2, CCDC169, UGT1A1, MAK, DRC8, KANSL1L, HTRA4, ASB4, ZNF519, ZNF562, RP11-455G16.1, KLRD1, DPY19L2P2, PRDM2,
ZC3H6, CYP3A5, CCDC171, ZNF587, CCDC144A, AC024560.3, SCAI, CHP2, CCSER1, LTO1, FAM47E, CYP46A1, SHISA9, ZNF780A, PHC3, RP11-15J10.8, ASB3, ZNF782, CFAP251, CSPG4P12, FBXL2, HELZ, SPATA6L, ANKRD36BP2, ALPK1,
AK9, ZNF470, FAM228B, EFCAB6, TUT4, OPRM1, LINC02898, NBPF9, TIGD1, PLEKHA5, FMO5, TULP4, BEST3, CSMD3, KANSL1, SOX5, CHD9, SCAND2P, LDHAL6CP, XRN1, HSD17B2, NFAT5, GAB1, NHSL2, CEACAM8,
CLASP2, NCOR1, MAGI2, FAM241A, RP11-10O17.1, NEDD4, MCM9, ZC3H11D, PCBD2, NFX1, WNK1, CRYBG3, FRK, PDZD9, PGM5P2, HERC1, SFT2D2, MAML2, ZNF585B, RP11-551L14.4, CLN5, SSBP2, SBF2, KCNB1, EPC1,
CBFA2T2, C12orf60, ABI2, PATE4, HYKK, RP1-76C18.1, ZNF7, TSEN2, C15orf40, ADGRF1, IQCF3, RP11-203I2.2, NPAP1, CHD6, BX004987.1, EPB41L4A, STK3, CTD-2311M21.2, ZNF793, CNOT4, RP11-454F8.2, HELB, PCDHB13, ANXA13, OLA1P3,
ZNF850, BCAS3, LHFPL5, CPLANE1, RP11-274B21.1, TAF8, DIAPH2, WTIP, CCDC90B, GABPB2, DYNAP, AL023806.1, AAK1, NFIB, ZNF737, C5AR2, SLC22A25, KMT2E, ZNF714, SCAPER, VPS13C, TSPAN19, NSD3, HECTD4, TET2,
TJP1, BOD1L1, NOTCH2NLA, AFF1, SPTLC3, THSD7A, SLC60A2, DMAC2L, ZNF791, DLEU1, SECISBP2, EP300, TBC1D32, TMEM236, CHMP1B2P, CEP350, KALRN, DDX3P1, ZEB2, EP400P1, ARL17B, NIPBL, MIPOL1, GOLGA8R, RPS6KA5
